GO term: positive regulation of chemokine production
Species: Gallus gallus
Database: Gene Ontology annotations
Description: Any process that activates or increases the frequency, rate, or extent of chemokine production.
Identifier: GO:0032722
Synonyms: up regulation of chemokine production; up-regulation of chemokine production; upregulation of chemokine production
Parent terms: is a positive regulation of cytokine production; is a regulation of chemokine production
Regulates: positively regulates chemokine production
Child terms with annotated genes: positive regulation of monocyte chemotactic protein-1 production (4); positive regulation of macrophage inflammatory protein 1 alpha production (1); positive regulation of chemokine (C-C motif) ligand 5 production (2); positive regulation of chemokine (C-X-C motif) ligand 1 production (2); positive regulation of chemokine (C-X-C motif) ligand 2 production (4)
Aspect: biological process
Evidence codes: IEA electronic annotation

Genes annotated directly: involved in, IEA (15):
- ADAM17 (ADAM metallopeptidase domain 17)
- APP (amyloid beta precursor protein)
- C5 (complement component 5)
- CARD9 (caspase recruitment domain family member 9)
- CD74 (CD74 molecule)
- CHIA (chitinase, acidic)
- CSF1R (colony stimulating factor 1 receptor)
- EIF2AK2 (eukaryotic translation initiation factor 2 alpha kinase 2)
- IL33R (interleukin 33 receptor)
- IL6R (interleukin 6 receptor)
- INFG (interferon gamma)
- LPL (lipoprotein lipase)
- SELENOK (selenoprotein K)
- TLR3 (toll like receptor 3)
- TLR4 (toll like receptor 4)

Further genes annotated to more specific terms (7):
TWIST1, ADIPOQ, MIF, TRPV4, TIRAP, ADCYAP1, IL17RA
